Organism: Homo sapiens
Source: miEAA, miRTarBase mature

microRNAs (89):
hsa-miR-1-3p, hsa-miR-106a-3p, hsa-miR-1247-3p, hsa-miR-1249-5p, hsa-miR-133a-3p, hsa-miR-149-3p, hsa-miR-1825, hsa-miR-1827, hsa-miR-192-5p, hsa-miR-197-3p, hsa-miR-199a-5p, hsa-miR-199b-5p, hsa-miR-203b-3p, hsa-miR-221-5p, hsa-miR-3064-3p, hsa-miR-3126-5p, hsa-miR-3167, hsa-miR-324-3p, hsa-miR-3622a-5p, hsa-miR-3929, hsa-miR-4252, hsa-miR-4281, hsa-miR-4423-3p, hsa-miR-4433a-3p, hsa-miR-4478,
hsa-miR-4510, hsa-miR-4649-3p, hsa-miR-4680-5p, hsa-miR-4683, hsa-miR-4684-3p, hsa-miR-4715-3p, hsa-miR-4722-5p, hsa-miR-4728-5p, hsa-miR-4768-3p, hsa-miR-4776-3p, hsa-miR-4786-5p, hsa-miR-4793-3p, hsa-miR-4793-5p, hsa-miR-4794, hsa-miR-483-5p, hsa-miR-485-5p, hsa-miR-508-5p, hsa-miR-5191, hsa-miR-548u, hsa-miR-5582-5p, hsa-miR-5690, hsa-miR-5694, hsa-miR-6127, hsa-miR-6129, hsa-miR-6130,
hsa-miR-6133, hsa-miR-6502-3p, hsa-miR-6512-3p, hsa-miR-661, hsa-miR-664a-5p, hsa-miR-665, hsa-miR-6720-5p, hsa-miR-6746-5p, hsa-miR-6757-5p, hsa-miR-6771-5p, hsa-miR-6785-5p, hsa-miR-6797-5p, hsa-miR-6804-3p, hsa-miR-6807-5p, hsa-miR-6808-5p, hsa-miR-6834-5p, hsa-miR-6849-3p, hsa-miR-6871-3p, hsa-miR-6875-5p, hsa-miR-6881-5p, hsa-miR-6883-5p, hsa-miR-6884-5p, hsa-miR-6888-5p, hsa-miR-6890-5p, hsa-miR-6893-5p,
hsa-miR-6894-5p, hsa-miR-7106-5p, hsa-miR-7158-3p, hsa-miR-7160-5p, hsa-miR-7161-5p, hsa-miR-744-5p, hsa-miR-766-3p, hsa-miR-7703, hsa-miR-7977, hsa-miR-8073, hsa-miR-876-5p, hsa-miR-939-3p, hsa-miR-940, hsa-miR-941

microRNA set: PLEKHG2
